PD148425
Homo sapiens, Probes & Drugs

Targets (7):
- BLA(TEM-2): biochemical pActivity 5.51
- BLAIMP-1: biochemical pActivity 5.41
- KEAP1 (kelch like ECH associated protein 1): biochemical pActivity 6.4
- KMT2A (lysine methyltransferase 2A): biochemical pActivity 5.0
- MEN1 (menin 1): biochemical pActivity 5.7
- NFE2L2 (NFE2 like bZIP transcription factor 2): biochemical pActivity 6.4
- USP2 (ubiquitin specific peptidase 2): biochemical pActivity 5.0
